RBBP5 (RB binding protein 5, histone lysine methyltransferase complex subunit) (part 1 of 7)
Homo sapiens, GTRD 20.06

Method: at least one ChIP-seq meta-cluster of the factor in the promoter, -1000 to +100 bp from the transcription start site

Bound genes (19463):
TPST1, CAST, LOC124904642, RNU1-78P, FGF11, PTH2R, ARID3C, LBX2, AAK1, AC016831.1, CCT2, CNTNAP1, ENSG00000279491, BRMS1, CXCR4, SNX32, EXOC2, BTG3, NAPSA, ZNF821, XYLT2, PAN3, LRRC8E, PDE9A, QKI,
TOM1L1, MIR648, MAN2A1, MOV10L1, KCNQ4, ENSG00000269054, TMEM82, ENSG00000252989, SLC25A40, ICE2, AL023284.4, SEC31A, PSMD6, NDC80, IL17RA, CD248, MIDEAS-AS1, FOXK1, ENSG00000235058, CCDC88C, ACADL, ZNF273, LINC03126, RTN4RL2, SLAMF6,
LINC00602, CCDC62, AC006238.1, LAPTM5, RNF225, ENSG00000227934, NDUFA5, PYDC1, PNMA5, MFHAS1, AIPL1, PLVAP, MAN2C1, PKLR, DCUN1D5, CSF3R, MIR1538, ENSG00000269019, NR4A1, EMC4, ZNF506, SORBS1, MIR4727, PRR19, GDPD3,
ENSG00000271853, FAM151B-DT, SNORA9, FBXO48, ENSG00000283445, LINC01003, ENSG00000255292, P2RX2, PDHX, ENSG00000265451, ATP10D, AMPD3, Z98752.4, MT1H, ENSG00000259827, PIP5K1A, TSNAXIP1, TMSB10, TXNL1, SEC24A, PRRT1, UBE2G1, FYCO1, RBM23, DDX24,
LMO3, ADAMTS1, DMRT1, KCND3, DPH7, RTN1, CIB1, HTR5A, ERFE, GABRE, AC022929.2, AC096536.2, HOXC-AS1, CSRNP3, ORC1, TAS1R1, PRKAR1B, ASNS, CEP85L, ZNF782, GABRG3, BORA, PRIM2, LINC02076, TRPM7,
NDUFAF4, SH2D3A, ENSG00000278773, CASC9, ENSG00000257060, AC079793.1, PRH1-PRR4, ENSG00000276991, SPRED2, RDX, AL359878.1, ENSG00000226386, BRWD3, ENSG00000230091, ZNF767P, GUF1, ZNF737, CHST15, DYNC2I2, LOC124902723, RALGAPB, THBS3-AS1, CHMP4A, SRCAP, RAB6C,
PEDS1-UBE2V1, CHURC1, H2BC26, LRRC32, RTKN2, CHMP5, WDR91, TMEM185B, APPBP2, C1orf52, CCNYL2, LIPA, ENSG00000263917, RNU4-71P, DUS4L, LOC124904695, PPP1R11, ARHGAP18, H2AC4, GLIPR2, MTTP, TAF1A, ZNF254, C14orf39, RAB10,
DLGAP4-AS1, ENSG00000269095, MIR3529, IDH1, ZBTB8A, ARVCF, ENSG00000228144, MRPL43, ANKAR, EEF1B2, SERPINB1, RAP1GAP2, NUP160, TUBG1, MRRF, RN7SKP119, ENSG00000275294, ADCK2, ENSG00000224758, SCO1, TRIR, AL606468.1, GRIP2, APOL2, CHL1,
PRMT5, GLYR1, PSTK, TMEM184C, ENSG00000273270, KCNJ5, BZW1-AS1, STK26, CCDC83, DDX3Y, PRC1, ALKBH8, BTBD16, CCSAP, ZNF420, DUSP3, FBXO7, MTG2, CCT6B, NUBP2, E2F2, LRIG2-DT, HRAS, SPRYD3, YPEL1,
ATOSB, SPIN4, VN1R40P, AL356310.1, ENSG00000266473, PPM1B, ZKSCAN2, EAF1, IDE, GDE1, JAM3, LINC00886, ENSG00000272916, CSGALNACT2-DT, ADRA2A, PPP1R14B, C22orf39, GPALPP1, CDH20, ENSG00000225386, RAET1K, MC5R, IKZF2, PRICKLE3, SNX29,
ENSG00000255679, TEF, INTS5, H4C13, TFAP4, CARTPT, DCTN6-DT, DHX9, RASSF6, AL138767.1, SYNE3-AS1, KIF1C, NUDC, SLC66A2, CPN1, ZNF565, RBM43, MAOB, SUV39H2, CENPM, CRYZ, OR9G1, AP001062.3, ENSG00000243479, NDFIP2,
TMEM132A, SCOC, CCDC82, MKLN1-AS, AC079834.2, ENSG00000275406, ATP8A2, ENSG00000273106, ENSG00000279212, CD300A, HECW2-AS1, LINC02980, FAM87B, IFT81, GOLGA5, WWC3, ITGA9, CLCN4, RPL3, AC123595.2, CNOT11, UQCC1, ACACB, LPP-AS2, MPND,
C2CD2L, AC006449.6, RPL34P31, ABT1, ENSG00000224032, ZCCHC10, ST8SIA1, ENSG00000259054, NAPG, GPR146, NKAIN2, RNU5F-1, GRID2IP, CAMK2B, ENSG00000225506, CDK9, DGUOK-AS1, LLGL2, CEP83-DT, CCDC185, ENSG00000242147, POLR2J3-UPK3BL2, RN7SL55P, DNM3, NAV2,
AADAT, SLIT3, SMIM10L2A, FAM76B, LINC02139, ENSG00000119812, ENSG00000280129, VLDLR-AS1, AIFM2, AC104662.2, RBM33-DT, PNRC1-DT, BCYRN1, ZNF57, MED16, ENSG00000260081, ENSG00000272192, PRTN3, ANLN, ENSG00000259545, TULP2, SCGB3A2, AQP1, ZDHHC23, MAOA,
THYN1, CHRNB4, PER2, STX3, ENSG00000244627, ABHD17B, ERO1A, ENSG00000257126, FDPS, GIHCG, NARF-AS2, ELN, AF111169.2, PXN, SLC31A1, PMS2P4, GAREM2, LINC01778, ATP2A3, ENSG00000233058, ENSG00000273340, SHISAL2A, COPE, RNU7-1, MAPK8IP2,
ENSG00000249216, CRYM, DHX35, COX6CP15, DYNC1I1, ENSG00000279430, OLIG3, NUMBL, ENOSF1, ENSG00000175779, C1QTNF6, ENSG00000280414, AC211433.2, NEURL3, TNFRSF12A, SNX10-AS1, HCFC2, ST8SIA5-DT, LINC01819, SLC23A1, SIM1, JRKL, MAP3K21, PPP1R9B, LCA5,
PLSCR2, STRAP, CACYBP, PPARD, AP003064.2, ENSG00000273571, ENSG00000274740, C22orf46P, ENSG00000245768, ELOA3D, LINC00853, EFNB1, MTLN, STX18, PCED1B, LNPK, CORO7, ENO3, ENSG00000236643, AKAP1, CHRM1-AS1, ENSG00000233825, LINC01970, SH2B3, RNF123,
ZFHX3, IGFBP4, LINC02741, INTS10, CALR3, TAFAZZIN, CHPF, ADRB1, DBR1, BLTP3B-DT, KICS2, CFD, KDR, LOC107984851, CDH4-AS2, AL136172.1, SLC35G2, SLC30A9, MKNK1, PINK1, HSPA13, SMAD5, ENSG00000203441, H2AC12, ZNF416,
CYTIP, RN7SL105P, VAMP4, TMEM63A, LVRN, KCNK2, GOLT1A, SEMA6A, ECI1, TBC1D20, HLA-DMA, SLC2A4, SLF2, H2BC21, EMB, ENSG00000280311, PIH1D2, CCDC34, RPL13P5, ZNF702P, LINC02029, BCL7A, ENSG00000257800, VCPKMT, C5orf63,
CDC20, CD209, AP4E1, TRAPPC13, COL4A5, ENSG00000253823, STK32B, ZFYVE21, AAGAB, GATD1-DT, GCA, CPM, COG7, PDE2A, C1QL3, SNHG19, LOC105371773, RPS7, ENSG00000176222, PDGFC, SP4, SDR16C5, MUC3A, ZSCAN2, CDC25A,
NTAQ1, POGZ, GAD2, ELAVL1, CRAT, LINC02864, H2BC13, SURF4, AC005256.1, AC012313.9, LINC01671, PLCB4, NR2C1, EFTUD2, HECTD4, MICU2, VDAC1, ERGIC2, SORCS1, VEGFB, PAXBP1-AS1, ERV3-1, MEGF8, ZNF594-DT, PELO,
ENSG00000271361, RPL29, ENSG00000246596, SLC35F2, AL451007.2, ENSG00000252190, MILR1, XXYLT1, PRNP, SYMPK, FNDC1-AS1, ICAM1, BASP1, ARHGAP31-AS1, MARCHF10-DT, C8orf44, TRIM44, ARFGAP3, WDR55, SVOP, TMA7B, ANKZF1, LIPT1, HOATZ, ENSG00000268193,
ENSG00000237352, UBXN10, ENSG00000248884, ENSG00000234688, MIPEPP3, ZCRB1, KAT6B, RNU6-499P, GNAT2, ATP4A, PCSK6-AS1, AL359915.1, GFM1, MAP4K5, RAD9A, ZNF230, RNA5SP283, P4HA2, HNRNPA1, AC017083.1, ENSG00000176654, ASIC3, AKAP19, TSTD2, KHDC4,
ZBTB20, RCL1, MELTF-AS1, CEACAM21, DGCR8, MTND5P11, FUBP1, JPH1, SDCBP, ERGIC3, AP001269.4, NHSL1, TMEM60, SFT2D3, U47924.1, SCAMP1, ENSG00000213790, AP000894.4, UBR4, ENSG00000232375, AC005288.1, YARS2, PRR29, SOCS3, AKAP6,
ENSG00000226510, SELENOO, TRRAP, ENSG00000274547, DPPA4, ARHGAP8, ECSIT, SHROOM2, PSMD14-DT, AL136307.1, FOXE3, CNOT6, LHFPL2, CNTFR-AS1, ELFN2, KRT7-AS, DGKE, MRPL40, SSH3, ADRA2C, AC025442.1, DACT3-AS1, LEMD1, CHKB, HPCA,
TAF8, ENSG00000253266, AGBL4-AS1, LINC00665, SORCS2, PENK-AS1, BOLA3, ULBP3, TBC1D14, NMT2, TNNT1, ZNF708, MPP3, PPP1R3D, PLEKHH3, HSD17B7, RPIA, KCNJ3, AC084125.1, ADAM10, ARL13B, HVCN1, MCOLN1, NAT16, KNSTRN,
RNU5E-6P, H3C11, PDCL3, NPHP3-AS1, DEF6, CARS1, TMEM87A, CASKIN1, GGA3, TMEM132E-DT, ENSG00000267282, RN7SL371P, AIDA, NTPCR, NDUFA9, RNF43, LINC03002, FMC1, MIR4281, RNU6ATAC20P, FBXL16, C1orf94, CDS1, ENSG00000249599, MBD3,
ERI2, VAC14, CASP2, TIMMDC1, PLAT, PTPA, PHF2, MIR4289, ENSG00000261215, AC099684.3, CYP27A1, STT3A, KCNA4, GNB5, IFIT2, RIOK2, BLVRA, OR52B5P, PPP1CC, ENSG00000249572, LINC01460, MRAS, BORCS8, ATG14, ESYT2,
TGILR, DNAJC22, ENSG00000225914, GLT8D1, GNAO1, AC067750.1, NCKAP5L, MAD2L1, CYP2R1, LINC01356, RN7SL258P, AC015967.1, TTYH3, IMMT, SPATA2L, TTC7A, ARFGEF1-DT, IGSF9, SRI, LAPTM4A, CEP72, PXT1, ENSG00000283064, CLASP2, VPS29,
AC020765.2, ZBTB11, ENSG00000267002, OAS1, USF3, KIF5B, SEPTIN12, FEM1A, GABARAP, FAM86DP, ENSG00000268643, SSX2IP, LGALS1, MXRA8, SNHG3, MAP3K6, MRFAP1L2, RBM5, RNU5A-7P, MRPL27, SLC25A18, LINC02026, RCCD1, USF2, RPS21P1,
KLHL36, TMED1, ARRDC1, PAXIP1-DT, ENSG00000264538, COL15A1, NUDT18, LAMA1, ENSG00000255045, HELZ, ENSG00000277922, ENSG00000232065, WDFY2, GYPA, PRICKLE1, ENSG00000261884, ILDR2, APBA1, TEX22, MRPS35, COPA, ENSG00000255508, FTCD, SHMT1, ATP6V1FP1,
SRR, CRNKL1, CCDC77, ENSG00000283430, VSTM4, ANKRD36, AC018558.2, HEIH, GATA6, CCNY, MELTF, GTF3C3, FBXO30, POLR2G, AFMID, ENSG00000271596, ENSG00000260774, ZFP62, CD276, CMC4, ENSG00000242759, FAM135A, FUT1, FOXD1, UBE4B,
FBXW5, CADM2, COX7C, COG3, ANTXR1, COL27A1, UBE2G2, MICOS13, MOB3A, LINC01359, ENSG00000239523, ENSG00000255439, TAF9, LINC02539, UBTD2, GALNT6, CMBL, SYTL4, NTNG2, BAIAP3, PLEKHG6, LOC100996660, HEY2, ARHGAP4, LPIN3,
C5, KLF7, RPL8, TMEM30A-DT, KLK13, ODF2L, LIMK2, RBL2, COG5, UHMK1, NUP37, ENSG00000164053, PSME2, FOXD3, RHOH, FTCDNL1, LDAH, CHD3, RPS2P37, NOP10, MIR607, ACP5, CDH24, ELMOD3, HSBP1,
LRRK1, DENND2A, NUDT16-DT, RWDD3, RPL31P64, LOC100422497, PHF1, TSPAN11, PRKD1, CTNNA1-AS1, SVIL-AS1, TACR1, AMN1-AS1, NDUFB4, TOP3A, SH3BP5-AS1, SLIT1, FZD1, ZNF114, MAPK13, ENSG00000229407, DNAAF6, RABL3, UBR3, RNU6-653P,
SPAG8, SAMD4A, AC106875.2, RNVU1-22, PARK7, ENSG00000258325, BCL2L1, CCDC169, ENSG00000267905, ZNF484, VPS50, PGAP3, H2BC6, CELF1, HHIP-AS1, LZTS1-AS1, PHACTR4, MTMR3, NOL9, PROK2, EGR4, CHD1L, MTCH2, HNF4G, MFAP3,
ASH1L, CYB5D2, B4GALT1, IRF2-DT, ENSG00000244619, TRPC4, RNU1-5P, CINP, CSKMT, FXYD3, RSPH1, TMEM191B, AC093512.1, SSR2, ANKRD36BP2, AC012306.2, AC019131.1, PAAF1, COMMD4, TLE4, CLASP1, PFKP, FSD1L, LOC124901196, ZNF605,
STK25, KCNH1, SHISA4, GRIK1, TAF5L, ERCC1, ZNF207, MIR194-1, PCYOX1L, DIAPH1, EBPL, ENSG00000223791, TCAM1P, FNIP1, AC079790.1, SYN2, RSRC1, TOMM40L, ASGR1, LOC101928965, TOLLIP, ZNF408, SNX4, LRRC43, GPR155,
TMEM154, RNU7-60P, RNY1P9, NUSAP1, BRINP1, NCSTN, MACF1, COMMD5, GRK7, PRDX6, FSTL5, ATF7, FBXO45, PDGFRA, CUTC, SMG7-AS1, SRRD, ELOVL2-AS1, AFF1, ZHX3, BABAM2, TMCO1, DYNLRB1, SENP6, ALDH4A1,
MX2, MFSD8, TBC1D8, ZC3HAV1L, CACNA1E, COBL, AC074032.1, GOT1-DT, RPS24, CNTN5, VWA5B1, RPL23A, COX20, LINC01315, AFG3L2, CASTOR3P, ANTKMT, TSPAN9-IT1, ENSG00000270504, OCA2, ORMDL3, LOC124900284, C12orf56, UCHL3, KCNQ1OT1,
PAFAH1B1, RPS29, ENSG00000215452, CASR, HAR1B, SHISA3, AC074286.1, AC145207.2, ENSG00000269403, PMF1-BGLAP, CXADR, C10orf67-AS1, ATG7, DHX57, TPBGL, BFSP1, ADGRB3, CSNK2A2, PSKH1, SLC43A2, ACTB, AC026770.1, PIGBOS1, WDCP, FAM167A,
PHF19, PHYH, RBM7, NFYA, CPLX2, KDM7A, ENSG00000259217, AC079148.1, KCNRG, AL009181.1, ENSG00000235214, MARS1, METRNL, ITGB2, VIPAS39, COX6CP7, JDP2, RNF2, ITIH4, DNAH7, ENSG00000248693, SPIN3, TBC1D10B, PRDM8, FRS2,
NDUFAF1, AC010980.1, CACNG6, FAM227A, C11orf98, LINC02613, ELP2, MPC2, GPR157, AC005324.5, FIRRE, ZNF536, CAMK2G, KDM3A, POLD2, RPL18, RHOQ, AC124861.1, CD27, SYBU, SLC22A11, ZNF585A, ALG3, LOC124903037, RPL37,
MIR1282, RTEL1, CPNE5, MAP1LC3B, AZIN1, ZC3H10, COL24A1, C12orf43, ELOC, AC005332.1, PSD2-AS1, DPH3, LOC105372295, DZANK1, PLTP, TMEM67, TMEM68, ENSG00000231991, MIR425, YBX1, ENSG00000268173, SNF8, MARK2, BANF1, CCL27,
AC091814.1, WWP2, MCM2, TOE1, ENSG00000259115, TOB1, SLC9B2, ARF6, PDZK1IP1, MAMDC2, NIFK-AS1, ZNF512, ENSG00000271138, AC000403.1, ENSG00000253919, RRAD, DOCK1, GPR158, SPI1, NRDE2, SLC6A2, BMP7, DYNC1I2, MAST1, CENPV,
RGCC, SNX16, NEFM, ARHGAP27, EPHA2, ENSG00000264834, UROD, SHLD3, PLEKHO2, AL356488.2, SFT2D2, COL6A1, SLC17A3, ENSG00000229927, ENSG00000246877, PSEN2, AL355482.1, AC004817.1, OPRL1, FOXRED1, FGFBP3, TAF5, LINC00339, C19orf25, PRELID3A,
ENSG00000248275, PCBP2P4, AC024651.2, ENSG00000258743, ENSG00000250770, AC092119.3, PPRC1, RPL7AP83, NMNAT1, MAHAC, SEPHS1, LOC100507053, EIF1, MTX2, MRPL42P6, CENPT, FRG2KP, PKNOX2-DT, HES6, IDS, NFE2L2, PCDH17, DNM1L, CFAP36, FNDC3A,
MRPL34, RSL1D1, RNF152, RPA3, P2RX7, RBM38, ZNF467, ANKH, GNL3L, CANT1, TRPV3, SPOCD1, HPDL, BCAT1, KLRG1, HMGXB4, DRC10, ENSG00000260729, ALKBH2, BACC1, PGLS-DT, ZZZ3, LOC100421868, TBP, SFXN5,
PTPN18, DNAJC6, ENSG00000256861, PCOLCE-AS1, SNORD15A, RUNDC3B, MARCHF7, MOV10, ZNF850, WDR86, NUP58, ENSG00000236325, SCLT1, ELL2, CCND3, OTUD4, ARK2C, PDCD6IP, GALNT7-DT, SH3RF3, DMXL1, VARS2, ORMDL1, CASP3, GXYLT1,
ADAMTS6, ZNF736, DDX41, RPL34P35, RET, NUDT9, CMTR1, ZNF860, MARCHF4, CIPC, PIK3R4, SLC25A28, BRSK2, HCG9, AC137590.2, GAU1, ENSG00000259404, P2RX1, RPL21P25, LINC02739, AC016027.1, MAP3K12, COQ8A, NAAA, TSGA10,
ERBB3, ADPRM, H2AC10P, MNAT1, KHDRBS3, EOGT, ENSG00000260519, ISCA2, ZMYND8, SOS2, ANAPC1, MAPKAPK3, CRTC3-AS1, KIF5C, FRAT2, HEXB, LYZ, PEX12, UNC93A, HEPACAM2, ENSG00000224277, SLC35E1, NUFIP1, AC040934.1, OSBP2,
CLDN4, TFIP11-DT, FDX2, MOB3B, TBR1, MXD4, CBFA2T3, KIF20A, MGC16275, OLIG2, UNK, AL359317.1, KANSL1-AS1, TMEM164, AC009831.1, DPP9, ACSM3, TEX26, CCDC124, ZDHHC1, FCHO1, LINC01145, DPYSL3, AC012507.3, OR51B5,
RPS6KA2, LRRFIP2, GTF2I, FFAR4, ENSG00000179141, MRC2, HCG15, AC092535.4, RBBP8, PYGB, KHNYN, SLC25A21, AC104071.1, MITF, ENSG00000274760, LOC101928008, LOC102724135, KLKB1, SRP9, AC010271.2, ENSG00000279164, RAB11B-AS1, UBE2W, KANK2, LINC01980,
MIR4487, FOXD3-AS1, RNA5SP174, AXDND1, ENSG00000223539, ENSG00000234174, ENSG00000249679, TSG101, ZMYM2, EPPK1, SNORA3C, GSE1, FBXO9, C16orf86, ZNF224, AC040977.1, SLC9A2, MCM3, ENSG00000273154, FIZ1, KCNC3, DUSP1, PSMD10, ASXL3, PGS1,
SLC25A22, ENSG00000277072, ZNF843, RPL23AP79, CFAP45, AC087164.1, BTRC, LONRF1, LOC124901355, SMUG1, ENSG00000260526, DCLRE1B, PXMP2, AC009133.4, FAM50A, ENSG00000242162, NPTN, ENSG00000270316, NFIC, GSTM3, DCAF16, CENPC, AP1B1, RPL7P7, USP37,
AC069148.1, ENSG00000253394, APOC4, PUS1, TMEM53, RNF7, MCUR1, PPP1R16A, RFX4, ZPLD2P, WDR93, BFAR, ARL11, ENSG00000203709, CCDC91, SLC20A1, ENTPD3-AS1, ITGB1BP1, RCAN1, CALHM3, METTL13, POMGNT2, AJ009632.2, BMI1, AIRIM,
CCT4, EEF1A1P23, PIERCE2, PIBF1, PROSER1, USP28, TADA2B, CFAP69, USP31, IDUA, ENSG00000267121, ENSG00000233684, FKBP2, SLC15A4, SPOCK1, KCNK15, SBDS, IGSF8, TRNP1, OGDH, NDE1, ENSG00000232044, ZMYND12, MT-ND1, NUS1,
PITX3, SERPINF2, ACSL1, ENSG00000253917, TRA2B, SGF29, RASD2, TMEM165, CWF19L1, ALKBH5, AC008763.1, CPAMD8, INTS7, PTGS1, JAK2, AL161640.1, ENSG00000230258, TACO1, TYW2, C1QTNF2, TRIM6, ENSG00000283352, EFNB3, SEC22C, TSEN54,
GTF2A2, BANK1, FAXC, GABRA4, DDX59-AS1, CTDSP2, HBM, GPR85, POGK, SSC4D, GGCTP1, FBP1, AP003419.2, FAM169A, ITGAL, B3GALT5, ADI1, FAM131B, AC010547.2, XRRA1, YTHDC2, DPF1, ZYX, RRBP1, LYZL2,
ISOC2, PRADC1, AFG2A, ARHGAP45, TSTD1, RDH13, CDYL, CBLL1, PATL2, ENSG00000280675, TIMM23, GPR20, ZNF222, SDAD1, SIK2, KCTD21, FAM156A, PI4K2A, NBR2, MTUS1-DT, NUP50, ENSG00000261487, ENSG00000267146, SHC4, MRS2,
ARL14EPL, MSRB3, RNF185, LINC02583, ERMARD, ENSG00000259059, WDR31, DDX31, ADCYAP1, SRRM2, RGS11, PGM2, ZNF385B, MKS1, SNORA14B, DSEL-AS1, FAM53A, NSUN7, ZC3H13, N4BP2, STC2, TMEM123-DT, CYREN, TEX9, ELP6,
MIR3188, MIR199B, TRAK1, USP46, MT-TE, PPM1K, TRPA1, TMEM182, ZNF76, RIPPLY3, RNU7-27P, ENSG00000281311, ZNF12, HIRA, UBAC2, PSMB1, CCDC86, STEAP2, AC011466.1, REEP2, MAMLD1, CFAP73, AASDHPPT, ADAM11, PLEKHJ1,
PPARGC1B, C21orf91, B3GNT5, CASP10, LOC124900339, ATP5MJ, PSMD8, ETHE1, NSUN6, ST3GAL2, LRRC45, DMKN, USP10, ENSG00000228512, VPS33A, AC091182.2, BAG2, NOL3, RLF, ENSG00000223653, DHRS11, CAMSAP3, ENSG00000272677, AC011815.1, CDC27,
LOC112267992, ATP5MF, HNRNPK, HEXA, RBMXL1, ENSG00000266929, CIC, F8, NAGS, FOXRED2, TXNDC11, DUTP3, LGALS8, ENSG00000276116, CCDC93, FRG1CP, TDH, PCM1, MRPS9, DAP, VPS35L, LOC105373346, RNU6-1167P, ZNF711, TYRO3,
FRMD8, ACTR10, ENSG00000237797, ATR, PSMD12, ENSG00000250508, GJD2-DT, GGA2, LHB, TTC21B, AC025810.1, SMYD4, SERPINE1, ENSG00000196295, COMTD1, RPLP2, PEX10, KLHL8, GRID1, C16orf89, AC003965.2, PRKY, CWC27, OXCT1, GEN1,
PPP1R15A, ADGB, ROM1, ZBTB44-DT, B3GNT4, SCX, IFIT5, ENSG00000239539, FYB1, RNF31, SMC5, NCCRP1, SPG21, BOLA1, EID2B, MRPL11, ZNF696, SNRPD3, DYNLRB2, ENSG00000158747, ENSG00000255921, AP001453.2, SLC1A4, SETDB1, PACC1,
DENND3, VPS26A, RALGAPA1, AL606760.2, GPC1-AS1, ASB13, SEC24D, TGFBRAP1, MALT1, LINC01497, AC144450.1, ENSG00000205105, SHISAL2B, KCNK12, SLC25A14, CHURC1-FNTB, IFIT1, NUP188, PTGER3, MIR875, POC5, CCRL2, FAM174B, LOC124904535, CIMAP1C,
ENSG00000259060, CREB3L2, KCNH8, NCOA7, ENSG00000279306, MAP2K4P1, MBOAT7, ADRA1A, FASTKD1, CCDC102A, LOC124907725, PPP6C, CCDC175, AP3S1, PARP3, NOXO1, MIR6853, NID1, FAXDC2, ZBTB26, LOC107984643, HINT3, MTMR14, PCTP, CR559946.1,
TM9SF1, RNU6-1309P, PCSK2, SSNA1, RPE, ZNF341, ZFP37, GLI3, ZNF483, ENSG00000224063, SCAF4, CHRAC1, MIER2, UAP1, IGFBP6, TAGLN, TRABD, ADAM29, CPZ, TTC9C, KLF2-DT, PHLDB1, TRIM16, PPP4R3B, AC100861.2,
SEPTIN9, MIR3913-1, ADAM17, FRG1HP, TUBB4A, TGDS, PPIA, SLC6A12, TEX26-AS1, TRAF5, AEBP2, ZGPAT, SNX19, ENSG00000142539, ENSG00000120709, PLEKHF1, Z93930.2, SLC25A11, H2AC17, NAGK, HR, PER3, PRPF18, LYSMD1, PDZD8,
DPY19L2P2, POLR2I, PTPN7, ENSG00000224505, COMMD2, PIK3CD, PITX2, MAFA, HDHD3, EXD2, ITGB1-DT, ENSG00000167807, D2HGDH, LRRC38, SFXN2, RMP24P1, C8orf34, ENSG00000273432, THUMPD2, HCCS-DT, RARS2, SMNDC1, ENDOV, ENSG00000234535, ZNF689,
ZNF581, TMEM259, ENSG00000231441, GBA1LP, MON1B, LRCH2, GPHRA, ENSG00000265574, ETS1, ENSG00000268186, ENSG00000267179, BLOC1S4, LGALSL, CFAP97, TLE2, ACO2, TRBV11-2, AL049780.2, GBGT1, THAP2, DET1, CENPN, PREX1, ENSG00000229862, ENSG00000253434,
SLC35E4, ADGRA3, AP004609.3, ILF3-DT, TPR, STAT1, BTBD7, ENSG00000235121, HCN4, IFITM1, FXYD6-FXYD2, SLCO4A1, PLIN2, RAD18, RNF215, PIGH, JCAD, KSR2, SIL1, LRRTM4, PBX1-AS1, RBM10, MYO1D, ZNF671, SAMD12,
RNF170, SH2B1, BAHCC1, RTF2, RAB15, TERF1, ZNF383, NPAS4, ARRDC1-AS1, CCDC15, ATAD5, TIGD1, AL121672.1, GALNT12, HSP90AB1, CACTIN, SPCS1, KPNA3, CH25H, XKRX, VEGFA, TRIM4, AC040914.1, TCIRG1, ENSG00000255104,
SFI1, GPM6B, MIR6867, ENSG00000260342, FCGR2A, RAD51-AS1, ENSG00000251317, MYO5C, SMG8, AC093904.1, LIFR, YEATS2, ENSG00000227482, ENSG00000271119, FILIP1, DTNA, PLEKHM2, RPL31P19, NOVA2, INHBA, P4HTM, HOXB2, ENSG00000236409, ENTPD3, SCUBE1,
IFFO1, UBIAD1, PKIA, H3C1, PRORP, TMEM121B, ZNF37A, MTRFR, PTOV1-AS1, ENSG00000234699, STUB1-DT, PALM3, TCF7, ZNF713, BMPR1B, BTF3, PIGG, THUMPD3-AS1, STX5, KLHDC8B, CRYZL2P, BRINP2, RNU7-103P, NIPSNAP3B, FOXQ1,
LINC01641, MRPS33, SLC35E3, ENSG00000133808, TREX1, MIDN, ENSG00000230866, DRAXIN, EN1, GRK3, FTSJ3, KCNK1, NLRX1, ENSG00000279806, PCDH12, ADGRA2, TMEM25, GRIN2A, AP000786.1, SPON2, MIR4787, RDH10-AS1, ENSG00000281937, ENSG00000269038, AP001437.1,
ENSG00000279901, AC128687.2, NOS1AP, CHMP3, CHGB, GCK, NDUFV1-DT, KPTN, MUC4, FBXL14, EPN2, NECAP2, ENSG00000273015, ATE1, AC124784.1, EOLA2-DT, COX6B1, GDF1, ENSG00000230647, ANKLE1, MEF2A, TNFRSF10A-DT, SPANXB1, ALDH7A1, ENSG00000100101,
ENSG00000216802, AL354977.2, OFD1, ZNF510, MANEA-DT, NR2F2-AS1, LOC124901990, GPX3, TVP23C, LRRC27, PDE7A, PPP2R2B-IT1, TSKU-AS1, ZNF638, AC005332.4, CATSPER1, RUSF1, AJUBA, TRIP10, ENSG00000168852, SAMD10, TICRR, ORAI3, ENSG00000145391, DDX27,
C12orf60, POLR2E, ENSG00000256632, MPPE1P2, HECW1, AC093152.1, TMEM250, CELSR3, DCAF13, GRM2, DRC4, ZMYND19, ENSG00000228175, MRPL9, LOC105370532, CNBD2, MIER3, ENSG00000237499, RPS17P1, FIP1L1, FASTKD4, TTLL4, ENSG00000269921, ENSG00000278986, ZNF615,
ENSG00000236848, RPS18, PKMYT1, TIMM17A, ENSG00000262001, ENSG00000261717, FOXA1, SDHAP3, AC013565.3, TAF12, MIR2113HG, TFB1M, ALDH8A1, OBI1-AS1, CGREF1, ENSG00000281010, ENSG00000175170, SLC22A15, GPR101, ZNF8-DT, CCSER2, SLC26A8, TMED8, ENSG00000235586, BSCL2,
ENSG00000272662, NFYB, MIRLET7F1, DNAJC30, REPIN1, TIMM17B, NOL8, ZC2HC1C, STOX1, MYO7A, RPL23AP8, APEH, CHILL1, LOC124905258, INIP, ERH, ATP5MC2, TP53BP1, ELFN1-AS1, PAPLN, PSMB8, TAGLN2, HMSD, EGF, SHISA5,
ENSG00000267245, ORC3, NRG4, CCNDBP1, FOXL2NB, PDZPH1P, MILIP, CCAR1, IQGAP3, RRN3, MAP4K2, ENSG00000254275, ENSG00000226314, ENSG00000251003, SRSF1, NUDT12, ACSF3, LRRC3B, RTF1, ENSG00000206120, AC092675.2, ENSG00000228624, ZCCHC18, POLR3F, LINC00921,
ERCC8, SPAG16, ARL5AP3, TRAPPC10, MARCHF9, RASAL2, AC025262.1, SNRPA, BMAL2, ZNF345, ACTR8, TMEM63B, PLSCR3, CBX2, ABHD1, SUCLG1, AF038458.2, PUS3, WLS, SLC41A1, SLC38A6, EOMES, GPSM3, BMS1P4-AGAP5, SEPTIN7P13,
DNAI4, PPP1R3G, MIR885, JAG2, ENSG00000235237, VPS37B, ENSG00000269514, XPOT, AP000547.3, SOX21-AS1, NARS1, MYO18B, TAFA2, CLEC4OP, ENSG00000263212, UBE2C, MSMP, SAE1, MIR3181, EFS, CCT6P1, FKBPL, CAMKMT, MAP6, STAM,
ALDH3A1, CKM, LINC02577, OAZ1, RCHY1, G3BP1, CHUK, SPTLC1, ENSG00000233008, ENSG00000249330, FAR1, DARS1-AS1, LUCAT1, PWWP3A, RNF150, ENSG00000260007, ATMIN, TMEM101, ENSG00000274627, MTHFSD, AC007656.2, HAX1, MPV17, GOT1, FIS1,
RAD17, ELL3, AC008735.2, ARMC3, ENSG00000230021, RAB43, LINC00620, SORBS2, LOC127814295, GNMT, AL136982.7, STRIP1, ENSG00000242337, MSH3, OTUD7A, ENSG00000227589, SLC6A11, ZNF564, ZNF732, LINC00554, DENND4C, RNA5SP351, ARHGEF25, CCDC127, TRMT9B,
SCRN2, BRSK1, ZNF670-ZNF695, RPL7P25, NCBP3, ACSL5, IST1, ADGB-DT, ICE1, MTSS1, EGFL7, M6PR, ZBTB18, PLPPR5, SRPK1, PPP1R9A, RNU6-757P, CNTNAP3C, CRB1, CLIC1, SYTL1, ZDHHC8BP, DGAT2, EIF2B3, SKA3,
HSPB1, ENSG00000226445, ASCC1, TTC22, MYH9-DT, ENSG00000226419, TXNIP, MAN1A1, SNX8, NKAIN4, PAQR9, DMXL2, PPP2R1A, KIN, ADHFE1, NDUFA6, MIR193A, MCMBP, AL645941.1, BAD, SNX31, S100A10, PCGF5, NECTIN1, MSMO1,
AC098828.2, FKBP3, APC2, ACTL6A, ENSG00000268267, TBC1D5, P3H1, TAC1, ZSWIM7, NEIL1, PTPRT-AS1, MYEOV, KIF18B, DSG2, EMBP1, PPFIA2, RABL2B, DSEL, ZNF454, AL139099.4, RBKS, TUFT1, MT-TW, PPID, ANKS1B,
AC068768.1, ENSG00000243766, ENSG00000268892, ENSG00000274934, ENSG00000270533, SSR4, AC090844.2, USP2-AS1, MKKS, LOX, MPZL1, SNHG15, FXYD7, FSTL4, TMEM70, MHENCR, ENSG00000257830, HERC5, EEF1AKMT2, DYSF, CACUL1, SPIN2B, CCKBR, TESC, ERP29,
HYI, TMEM132D, ATXN2L, ABCC1, LRRC8D, AL391262.1, ATG16L2, LINC01606, TMEM198, SPART-AS1, ZNF772, SDC3, ENSG00000236352, AC138932.5, OS9, MIR4470, CDC45, GNA15-DT, CA11, AF131215.2, LARP1, ALOX12B, PTHLH, OSBPL10, ALKBH3,
RRAS2, CAP1, RNF213, ADAMTS3, GNL1, MAPKAPK2, NTS, CYB5B, NLRC5, EPHX3, CEP95, SAMSN1, RARA, ING2-DT, NIN, PLXNC1, LAGE3, DNPH1, AC106028.4, PHB1, PLEKHB2, AL354811.1, ARMC7, CYP20A1, TMEM51-AS1,
ATP1B1, H3C5P, ZNF563, LOC124900430, ZNF419, ENSG00000215878, RNASEH1, AC069213.1, NELFB, EXD3, ICAM5, ACOX3, LOC124902727, ISLR2-AS1, ENSG00000259316, CLDND2, ENSG00000231840, NFATC1, ENSG00000263293, HIST1H3C, MIR3150BHG, RNU6-881P, NAT1, GMFB, LOC124902752,
TMEM240, HTR2C, EPC2, ENSG00000267740, C2CD5, DDX39B, SOX9-AS1, SEC14L4, RAB6A, WDR47, AC055811.3, TRIM7, AC011500.3, RBBP7, SNORD13, CNST, LAMC1, SPCS3, KCNV1, LINC00626, AC130343.2, ARL1, FLI1, MAVS, MRNIP,
ZNF256, LOC102546299, AP003419.3, LTA4H, LAMTOR4, KLF10, ZNF280A, PSMC6, KRT8, ENSG00000262304, LMF2, SNX15, PHC2, RBP5, ADCY6, CROT, SBDSP1, RNU6-921P, ADAM15, TTLL11-IT1, ENSG00000213016, PXMP4, AGFG1, RNF139-DT, MANEAL,
ZNF417, CELF5, RPS21, ENSG00000270892, AC034114.2, ASTN1, H2BC11, MRPS23, GCOM1, PSD, ZNF436, DHFR, LRRC7, FCGRT, SNX25, TGS1, RSPO3, NCAPH2, ADSL, JPH2, ENSG00000245750, MYO9A, TBC1D19, CCDC121, RELL2,
GFAP, SOX18, TIMM23B, PITPNM1, RAB4A, WIZ, YIPF4, ARFGAP1, AC009139.1, EDN2, SLC71A1, AL096869.3, MFAP4, ZNF391, TIMM50, ZCCHC4, CASP9, LOC101929270, CD59, FAM149A, ARIH2OS, IGF2, PPM1F, POC1A, RPS2,
DARS1, ARSK, PRELID3BP5, NACA, ENSG00000235910, ENSG00000272410, RNF220, SMURF2, FAM86HP, ACE, SLFN12, USP11, FAM107B, C9orf85, CCDC159, LOC124907878, CAVIN3, AKT1S1, POLR2D, ENSG00000259080, RNU4-39P, SEC16A, ENSG00000250850, PRDM6, LAMTOR5,
IGSF1, RNF130, CNOT9, ATP5F1D, USP1, ASF1B, DSCAM, MTARC1, ENSG00000224418, AAR2, SOX11, COA5, KBTBD3, ELANE, NDUFA13, VIM-AS1, THEM6, H4C12, NECAB3, STEAP1, FBXL12, TM6SF2, DDX17, SLC4A10, SLFN5,
SLCO2B1, PRKCI, ALDH3B2, CCNI, KANK1, SFT2D1, RBMX2, MTRR, IFT74, ENSG00000176933, PDSS1, PDE7B-AS1, STARD8, ARL3, ANXA6, ENSG00000225585, AL033528.2, HNRNPA0, IFRD1, ENSG00000234690, ENSG00000260249, ABCA7, AQP3, TRAP1, AC012508.1,
CNGA4, LRRC59, LINC02223, UMAD1, MST1L, ENTR1, DLX1, SENP7, MDM2, AC053503.5, SCFD1, MED7, DCLK1, LCLAT1, LOC100420052, MTERF3, AL020996.1, NEURL4, ENSG00000260352, TRIP12, PLPP3, LIF-AS2, GPSM2, ZNF43, EIF2AK1,
CHRNA7, AC114730.1, ELMO2, EMC9, LINC01348, ZNF677, TASOR, CBR4, ENSG00000204352, GLUL, AP1S3, TMED3, PRUNE1, TRIM52, KL, RCN3, FRY, FER1L4, UBE2F, ENSG00000105889, LOC124904687, ENSG00000260924, ENSG00000261071, CHKB-DT, FGFRL1,
PPM1L, ENSG00000184012, TKT, SNORD60, GINM1, SMTN, KCNH2, UTS2B, RDH12, SELENOM, RAD51, H3C10, CCAR2, ENSG00000230098, ENSG00000250762, ENSG00000111780, C9orf78, MCM6, ZNF692-DT, HIPK3, PACRG, ASL, ENSG00000268400, KCNS3, MAJIN,
AL592494.2, ENSG00000264300, DNAJA1, ENSG00000260742, CTR9, AMMECR1, MAP2K5, ENSG00000267334, GSPT1, VKORC1, UNC5C, BTBD3, SLC24A1, ENSG00000256633, TLR1, FMN2, WNT1, MANEA, ZNF354A, HNRNPLL, ENSG00000275515, COXFA4L3, ATG4D, RAET1G, SLC6A20,
ENSG00000261423, GTSF1, GM2A, MIR3180-4, AC006483.2, TRPC7, PCNX2, ZNF280B, RN7SL181P, CHTF18, ENSG00000273249, LOC124900436, LOC100287290, ZNF561, FAR2, DDX11-AS1, TXNDC12, DRD3, ZDHHC5, ZBTB7A, AL031432.3, ENSG00000274985, INSR, PFKL, APH1B,
TGFBR2, ANAPC5, SYNJ1, ALPK2, MET, KCNS2, C11orf52, SLC22A4, GOLIM4, ENSG00000226803, RPS27AP4, TLE3, JKAMP, MAIP1, MUC12-AS1, NMD3, FKRP, RAF1, C14orf93, DLST, ZIC5, SPATA6L, FASTKD3, GABPB1, RN7SL2,
KIF17, AF127936.1, PRX, ENSG00000279156, APOO, PLXDC2, PTRH2, QTGAL, HIP1, JRK, TGIF1, MIR4512, TGFBR3, TTLL1, AC079305.1, APOBEC3B, HNRNPA2B1, URGCP, ENSG00000277444, USE1, RNF44, MIR924HG, ZDHHC12, HCFC1-AS1, SPTY2D1,
TIPE2, SAV1, ENSG00000242242, GSTK1, PYGM, PGPEP1L, SRRM4, SUSD4, MCCC2, ALOXE3, HADH, MON1A, ENSG00000274430, DECR2, VWA7, DUT, FAM133FP, ITIH5, ENSG00000243680, MTNR1B, PPP2R2D, WDR12, ENSG00000256984, LDHA, GRIA2,
ENSG00000267268, AC027449.1, TIMM13, LINC01465, LRRC78P, ACSS1, GAL3ST1, TUBGCP5, MIR548K, NOTCH3, ATP5PF, SCNN1A, VHL, TUBB6, ZNF502, ENSG00000279637, TWSG1-DT, GREB1L-DT, AC079352.1, ILRUN-AS1, TRIM47, SYCE2, ALDH3A2, SIRT2, PAN2,
CEBPG, PKIG, MRM3, LINC01376, ZNF667-AS1, ARID3A, GORAB-AS1, ELOA-AS1, ENSG00000232380, UPP1, EIF2S2, ZNF630, HDAC9, SNHG31, DPY19L1, TNIP1, ENSG00000227036, OSBPL6, ENSG00000231170, LOC100419562, ING2, NUDT1, PARP11, DCAF12L2, NDFIP1,
CHRD, LIN37, SLC15A2, RN7SL850P, PIH1D1, RPL26, ZNF112, REXO5, LOC124905291, IFT56, ZBED11, LEPROTL1, PUS7L, H1-2, SNX30-DT, BCDIN3D-AS1, EIF4EBP1, ENSG00000258620, DDX19B, CCND1, IL6ST-DT, KLHL35, AC008738.1, TNFRSF10B, ZNF394,
MRPL16, MIR3199-2, IL5, STXBP3, TET2, TMEM109-DT, SPMIP5, CLSTN1, HDAC2, LOXL1-AS1, ENSG00000232121, TMEM106A, RMC1, DDHD1-DT, ATXN10, RPS13P8, SOCS7, VCPIP1, COQ6, TMEM150B, OBSL1, TCEAL3, NEK2, MIR4733, FRMD6-AS1
